Organism: Homo sapiens
Source: Enrichr library Rare Diseases GeneRIF ARCHS4 Predictions
Set type: genes associated with a disease
Resource: https://www.ncbi.nlm.nih.gov/gene/about-generif

Genes (200):
EPHX1, ADH6, UGT2B10, C1S, C2, C5, ENTPD5, CPN2, CYP2C9, SLC17A4, RP4-608O15.3, CYP2C8, SLC28A1, C9, SLC38A3, FGA, TSKU, ADH1B, APOF, CPB2, RGN, VNN1, UGT1A9, GNMT, HAO2,
OTC, RBP5, HGFAC, KLKB1, ACOX2, HGD, ABCB11, CFB, SAA4, CYP8B1, HRG, PON1, PIPOX, SLC25A47, ABCC6, CYP4A11, NR1I2, FMO3, MAT1A, F7, CFHR4, UROC1, AADAC, AOX1, ALDH8A1,
PROC, LRG1, RP5-966M1.6, C6, ITIH1, ACSM2B, SLC2A2, APOC1, CYP2A6, F11, FETUB, A1CF, APCS, C4BPA, AZGP1P1, NAT2, PLG, HP, MBL2, SERPINA10, CYP4F2, ALDH4A1, AMDHD1, OIT3, PLA2G12B,
AGXT2, C3P1, LPA, UGT1A3, ALDH1L1, ABCG5, F2, HPD, F9, UGT2B15, DMGDH, VTN, ANGPTL3, HAO1, CES1, SLC22A7, NR1H4, APOC3, RBP4, BHMT, ADH1C, CYP2B6, APOC4-APOC2, CFHR3, SERPINA4,
C4A, SLCO1B1, BHMT2, ITIH4, FTCD, FCN2, PRODH2, PGLYRP2, AFM, UGT1A4, ORM2, ADH4, F12, DPYS, GLYAT, PLGLB2, ORM1, SDS, SHMT1, HPX, UGT1A1, ARG1, MASP2, CYP3A4, EHHADH,
FGB, APOA5, HABP2, APOC2, FGG, FMO5, SLC22A1, AGXT, ALB, KNG1, RP11-35N6.6, HPR, CFHR1, MTND4P20, ACSM2A, TDO2, SLC10A1, CYP4F3, A1BG, AMBP, DAO, ITIH3, HPN, ACSM5, APOH,
GYS2, GLYATL1, CFHR2, F13B, HSD17B6, ACOT12, C8B, GJB1, C4B, BAAT, ADH1A, SULT2A1, UGT2B4, GLYCTK, TAT, ABCG8, SERPINA1, FGL1, CFHR5, CYP2E1, TMPRSS6, GATM, TFR2, CYP2C18, CYP2C19,
ABCB4, INHBC, MST1, SEC16B, AKR1C8, CFH, GC, SLC22A10, SLC27A2, PCK1, ANG, ACMSD, CYP2D6, CYP4A22, GBP7, PAH, PTGR1, AKR1C4, GCKR, G6PC1, C8A, SERPINC1, RDH16, RP11-400G3.5, UGT2B7

Gene set: Hyperbilirubinemia type 1
